ERF (ETS2 repressor factor)
Homo sapiens, ChEA3 tissue library, osteoblast

Content: genes co-expressed with the factor in samples of this tissue

Co-expressed genes (300):
TOX2, TBC1D10B, PPAN, ARHGDIA, NOC2L, STRN4, RAB35, NUP62, NCLN, DDX54, PAQR4, DGKZ, ATAD3A, EPN1, RIC8A, VARS1, CSK, B4GALT2, HGH1, AKT1, ARF1, ZNF574, GMEB2, PRXL2B, KLF16,
LMF2, NGF, ZC3H18, GAS2L1, SLC25A22, UBL4A, SF3B4, MED22, PFN1, TAF6, GPRIN1, DRAP1, SACK1G, PDAP1, VPS4A, MAP7D1, RBM10, CTU2, KLC2, LRWD1, CSMD2, TAGLN3, BOP1, TUBB6, DPF1,
CARMIL2, CLN6, ST3GAL2, HPDL, BRPF1, MED15, GNB2, ORAI1, CLDN4, IKBKG, GIPC1, MYBBP1A, EFHD2, DBN1, RANBP3, RAVER1, SGTA, VPS37B, SNAPC2, RPS6KA4, HNRNPUL1, GALNT14, TUBAP2, ACD, SLC52A2,
DBNL, GATAD2A, GRWD1, WDR4, RP11-424C20.2, PHRF1, NELFB, ASCC2, FSCN1, PSD4, TMEM39B, RASA4DP, IPO4, PYCR3, ZNF710, DAZAP1, U2AF2, PKMYT1, CAMK2A, EIF5A, RP11-339A7.1, RHOG, AC096579.13, PROB1, PACSIN2,
PCBP1, MBD3, PCBP4, LYPLA2, DCLRE1B, AP2M1, FAM110A, RAD23A, GMPPB, CDK16, CCDC9, DHX37, TMEM222, TMEM201, DAXX, SCAF1, MDH2, PPP6R1, CDC37, CAPN1, R3HDM4, RAB8A, GAPDHP65, NACC1, COTL1,
FPGS, PRCC, CHMP6, ESRRA, DHX38, ZNF672, NPM1P22, UHRF1, SH3GL1, ARSI, PPP5C, SRM, MEPCE, RCE1, DCPS, TRMT61A, TELO2, ALKBH2, SNAI1, DLX2, CPNE2, ZNF598, PAK4, KIFC3, AGFG2,
CD2BP2, TCF19, HIRA, SMPD4, CH17-12M21.1, ALG3, REEP4, GSK3A, DNMT1, KCNG1, POLR3H, MYO19, SAMD1, AP1B1, CORO1A, FARSA, CTD-2616J11.11, TWF2, FOSL1, CAMK1G, TCF3, PES1, RBM14, DNAJC11, POLR2E,
PRKCSH, EEF2KMT, SP6, KRT81, RASSF1, RP11-234B24.6, MLF2, BCAR1, RPTOR, HM13, IMP4, KHSRP, XKR5, REXO1, HGS, ZFPL1, MT1X, HDHD5, RNPS1, HCFC1, RABEP2, TOMM40, CLUH, CCDC86, MYC,
UBE2M, IVL, TMUB1, CHMP1A, DNAJA3, RPSAP19, FXR2, SART1, EIF4H, FURIN, FXYD5, RP11-343C2.11, SPINDOC, ZDHHC18, NME1-NME2, GPKOW, UBTF, IFRD2, OR2AG2, RAB5C, CTB-50L17.10, FAM86C1P, SIGMAR1, XPO6, MAP3K11,
CCDC137, TCF25, RP11-281O15.7, SLC19A1, MECR, RRP9, ARF5, TYRO3, CDCA4, RELA, PTBP1, ELAVL1, DIRAS3, MIER2, RP11-298C3.2, SLC35A4, HNRNPL, RABL6, ADRA1D, MICALL1, PANK4, MT1M, RAB1B, ST6GALNAC4, ARHGEF1,
CFL1, SPHK1, RASA4B, TAGLN2, JMJD8, AL513523.1, AL513523.2, UCN2, TTLL12, NRSN2, MALL, FAAP100, MT2A, RNF126, BUD13, SF3A2, DHX16, THOP1, FAM86JP, RHOC, SZRD1, GOT2P2, TRAF2, GTF2F1, RASA3,
NPRL3, CARM1, TGFA, SNRPA, TAFA3, SH3BP5L, PTPRN, CCAR2, POLD1, RP11-341D18.6, MCM10, CRCP, NCS1, VAT1L, FOXP4, PHB1P3, SDCBP2, CCM2, IER2, PTDSS1, SMARCA4, ARMC6, PIAS4, FOXD1, MARK2
